APPBP2
Homo sapiens, Enrichr library BioPlex 2017

Set type: proteins that physically interact with the named protein or belong to its complex
Resource: http://bioplex.hms.harvard.edu/

Genes (24):
- C1QTNF2 (C1q and TNF related 2)
- COPS2 (COP9 signalosome subunit 2)
- COPS3 (COP9 signalosome subunit 3)
- COPS7B (COP9 signalosome subunit 7B)
- COPS8 (COP9 signalosome subunit 8)
- DOCK8 (dedicator of cytokinesis 8)
- DQX1 (DEAQ-box RNA dependent ATPase 1)
- FBXL5 (F-box and leucine rich repeat protein 5)
- GATAD2A (GATA zinc finger domain containing 2A)
- GLMN (glomulin)
- GNA15 (G protein subunit alpha 15)
- IKZF1 (IKAROS family zinc finger 1)
- INTU (inturned planar cell polarity protein)
- MYCL (MYCL proto-oncogene, bHLH transcription factor)
- NPRL2 (NPR2 like, GATOR1 complex subunit)
- SKAP1 (src kinase associated phosphoprotein 1)
- THOC3 (THO complex subunit 3)
- THSD4 (thrombospondin type 1 domain containing 4)
- USP25 (ubiquitin specific peptidase 25)
- XRCC4 (X-ray repair cross complementing 4)
- ZIM2 (zinc finger imprinted 2)
- ZNF232 (zinc finger protein 232)
- ZNF408 (zinc finger protein 408)
- ZNF785 (zinc finger protein 785)
